microRNA set: mitochondrial envelope (GO:0005740)
Species: Homo sapiens
Database: miEAA, GO Annotations indirect mature

microRNAs (181):
hsa-let-7a-5p, hsa-miR-1-3p, hsa-miR-1207-5p, hsa-miR-1229-3p, hsa-miR-124-3p, hsa-miR-124-5p, hsa-miR-1250-3p, hsa-miR-1275, hsa-miR-1290, hsa-miR-1301-3p, hsa-miR-1303, hsa-miR-130a-3p, hsa-miR-130a-5p, hsa-miR-130b-3p, hsa-miR-1321, hsa-miR-1343-5p, hsa-miR-143-5p, hsa-miR-147b-3p, hsa-miR-148b-3p, hsa-miR-149-3p, hsa-miR-193b-3p, hsa-miR-19a-3p, hsa-miR-19b-3p, hsa-miR-210-3p, hsa-miR-2110,
hsa-miR-2114-5p, hsa-miR-23a-3p, hsa-miR-23b-3p, hsa-miR-23c, hsa-miR-2467-3p, hsa-miR-26b-5p, hsa-miR-301a-3p, hsa-miR-301b-3p, hsa-miR-302a-3p, hsa-miR-302b-3p, hsa-miR-302c-3p, hsa-miR-302d-3p, hsa-miR-302e, hsa-miR-30d-5p, hsa-miR-3138, hsa-miR-3150a-3p, hsa-miR-3153, hsa-miR-3154, hsa-miR-3156-5p, hsa-miR-3159, hsa-miR-3167, hsa-miR-3175, hsa-miR-3199, hsa-miR-335-5p, hsa-miR-33a-5p,
hsa-miR-34a-5p, hsa-miR-34c-5p, hsa-miR-361-3p, hsa-miR-3616-3p, hsa-miR-3650, hsa-miR-3658, hsa-miR-365a-5p, hsa-miR-365b-5p, hsa-miR-3666, hsa-miR-3678-3p, hsa-miR-369-3p, hsa-miR-372-3p, hsa-miR-373-3p, hsa-miR-374a-5p, hsa-miR-374b-5p, hsa-miR-384, hsa-miR-3944-5p, hsa-miR-421, hsa-miR-4259, hsa-miR-4270, hsa-miR-4289, hsa-miR-4295, hsa-miR-4426, hsa-miR-4436b-3p, hsa-miR-4438,
hsa-miR-4441, hsa-miR-4493, hsa-miR-449a, hsa-miR-449b-5p, hsa-miR-450a-2-3p, hsa-miR-4517, hsa-miR-4520-3p, hsa-miR-4525, hsa-miR-454-3p, hsa-miR-4632-5p, hsa-miR-4640-5p, hsa-miR-4647, hsa-miR-4651, hsa-miR-4662b, hsa-miR-4665-5p, hsa-miR-4668-5p, hsa-miR-4708-3p, hsa-miR-4717-5p, hsa-miR-4720-3p, hsa-miR-4723-5p, hsa-miR-4726-5p, hsa-miR-4728-5p, hsa-miR-4739, hsa-miR-4752, hsa-miR-4753-5p,
hsa-miR-4756-5p, hsa-miR-4763-3p, hsa-miR-4779, hsa-miR-4786-3p, hsa-miR-4800-5p, hsa-miR-5004-3p, hsa-miR-500a-5p, hsa-miR-501-5p, hsa-miR-5010-3p, hsa-miR-5010-5p, hsa-miR-519a-3p, hsa-miR-519b-3p, hsa-miR-519c-3p, hsa-miR-520a-3p, hsa-miR-520b-3p, hsa-miR-520c-3p, hsa-miR-520d-3p, hsa-miR-520e-3p, hsa-miR-554, hsa-miR-556-5p, hsa-miR-5571-3p, hsa-miR-5583-3p, hsa-miR-5588-3p, hsa-miR-5680, hsa-miR-5692b,
hsa-miR-5692c, hsa-miR-5698, hsa-miR-571, hsa-miR-608, hsa-miR-6083, hsa-miR-6090, hsa-miR-610, hsa-miR-6124, hsa-miR-6132, hsa-miR-6134, hsa-miR-625-5p, hsa-miR-628-5p, hsa-miR-633, hsa-miR-637, hsa-miR-661, hsa-miR-664a-3p, hsa-miR-671-5p, hsa-miR-6721-5p, hsa-miR-6732-5p, hsa-miR-6733-5p, hsa-miR-6735-5p, hsa-miR-6739-5p, hsa-miR-6752-5p, hsa-miR-6753-5p, hsa-miR-6754-5p,
hsa-miR-6762-5p, hsa-miR-6763-5p, hsa-miR-6785-5p, hsa-miR-6810-5p, hsa-miR-6825-5p, hsa-miR-6827-5p, hsa-miR-6833-5p, hsa-miR-6836-5p, hsa-miR-6842-5p, hsa-miR-6845-5p, hsa-miR-6852-5p, hsa-miR-6857-5p, hsa-miR-6870-5p, hsa-miR-6875-3p, hsa-miR-6879-5p, hsa-miR-6883-5p, hsa-miR-7110-5p, hsa-miR-7111-5p, hsa-miR-7113-5p, hsa-miR-7151-3p, hsa-miR-7153-3p, hsa-miR-744-5p, hsa-miR-765, hsa-miR-7843-5p, hsa-miR-7856-5p,
hsa-miR-7975, hsa-miR-8052, hsa-miR-876-5p, hsa-miR-92a-3p, hsa-miR-939-5p, hsa-miR-99a-5p
